Disease: Progeria
Species: Homo sapiens
Database: Comparative Toxicogenomics Database
Identifier: MESH:D011371

Marker or mechanism genes (5):
- PYCR1 (pyrroline-5-carboxylate reductase 1): PMID 19648921
- SPRTN (SprT-like N-terminal domain): PMID 25261934
- LMNA (lamin A/C): PMID 15726408, 17469202, 23217256, 28229933, 29703891
- ZMPSTE24 (zinc metallopeptidase STE24): PMID 23217256
- ANK3 (ankyrin 3): PMID 27217151
